Set: PAX6
Organism: Homo sapiens
Source: Harmonizome dataset ChEA Transcription Factor Targets
Set type: transcription factor
Association: target gene-transcription factor associations from low-throughput or high-throughput transcription factor functional studies
Measurement: association by data aggregation
paired box 6. This gene encodes paired box gene 6, one of many human homologs of the Drosophila melanogaster gene prd. In addition to the hallmark feature of this gene family, a conserved paired box domain, the encoded protein also contains a homeo box domain. Both domains are known to bind DNA and function as regulators of gene transcription. This gene is expressed in the developing nervous system, and in developing eyes. Mutations in this gene are known to cause ocular disorders such as aniridia and Peter's anomaly. Alternatively spliced transcript variants encoding multiple isoforms have been observed for this gene. [provided by RefSeq, May 2012] (NCBI Entrez Gene Database, 5080)
Link: http://www.ncbi.nlm.nih.gov/gene/5080

Genes (849):
YPEL3, OR4K1, MMUT, BST1, EXT1, TPSB2, BABAM1, SLC5A10, DNM3, PABPC1, ZNF711, CYP4F8, GDAP1L1, ARFGAP3, C1D, PEX13, SH2D1B, RHOH, SPATA33, TMPRSS4, CFL1, ABL1, NINJ1, EIF5B, APPL1,
POU2F1, KLRC2, PICALM, EIF4A2, TRIM24, SYT11, ZDHHC16, ZNF804A, ACTR1B, NDUFS8, SLC7A4, MMP9, RAB5C, CYP20A1, ATRAID, TUSC2, NSMCE2, LRCH4, COG2, PGLYRP3, LYZ, PAX6, TBC1D17, SERPINA1, ELP6,
OTX2, BCL2L2, RPL39, FAM204A, CCR10, PMEPA1, ST8SIA1, RFFL, CCDC88C, BIRC2, PBLD, MUC5B, FCHSD1, STIL, EFCAB14, PCDHA3, GORASP1, P2RX5, UROS, CEP290, ANKRD40, PTPRCAP, LSG1, CASP14, TTC24,
PLA2G4B, DGKG, TMX1, CHRNA2, GJB2, RPS9, KATNIP, ARID4B, NKX3-1, COL1A1, OR5AP2, ANKRD61, LACTB, TBX6, OR5V1, SOCS1, SYCP1, ANKRD6, UCHL5, SNAPC5, PPDPF, MED12, CDC45, PINX1, SLF2,
CFD, TMEM134, PCDHGB3, PADI6, CYLC1, H2AC6, SCO2, PCDHGA12, CHSY3, TBL1XR1, EDEM2, THOC7, CENPI, E2F5, GRHL3, CDC50B, FANCB, H3C1, BGLAP, H2BC1, LANCL2, CHD2, GTF3C1, SNCA, CAPN2,
MMP11, OR52R1, SPIN1, BBS1, NFAT5, SLC25A29, CRTAC1, ZFP14, LSM11, NUSAP1, GAA, ZNF282, STX19, IL11RA, NOL4, DLGAP2, H3C11, PIK3R1, OR5AR1, CCND1, PTP4A3, SCRN2, SLC9A5, PACSIN1, ALG5,
H4C1, EFCAB11, AOX1, SPINK5, TTC39A, IZUMO4, CAP1, STOML2, UBC, SULT1A1, RTN4, PSD2, ARPC1A, OR6C68, APEX1, USP49, RAB3C, FIBIN, TEDC2, FOXD4, OR4F6, TRIP4, GOLT1B, EPC1, CEBPE,
PSMC5, OR2AG2, LSM5, S1PR4, GREM2, HOATZ, KLRC3, ATP4B, OR1Q1, CD164, LDOC1, CLBA1, RASSF6, HNMT, MUS81, QRICH2, BET1L, DOC2A, MED23, TMEM252, ARMCX3, RIPK2, TAAR8, GCK, OSER1,
ATOSB, NEUROG2, PPFIA2, PIERCE1, SLC33A2, UFD1, KCNMB2, NT5DC2, TMEM37, YIPF5, RFX4, ERP27, INTS1, SNIP1, AGAP1, SLC30A5, ARL8A, CLDN8, RHOC, GMNC, RLIM, MTPAP, IL38, TREX2, CETN3,
RTL8A, RAN, CCT6B, IFNA5, MRPL41, GOSR2, ATP6V1G3, METTL27, RYK, DRC8, HBE1, SLC47A1, LGALS1, CYP27B1, NAT8, IKZF2, RPP25L, OFD1, SPATA22, DDN, FMC1, PIP5KL1, HOOK2, OR5P2, SERPINA6,
RPL7A, WNT10A, UBL4A, ATG4D, SLCO3A1, EPAS1, ALDH1A1, CDC73, CERT1, ZNF830, ADAM9, USP26, CSNK1G1, KHDRBS2, GBE1, CTBP1, H2BC26, KCTD19, LETMD1, METTL5, KIF21B, MICALL2, OR7D4, SIRPA, MAPT,
COPE, PDGFRB, EPB41, NHERF1, ARHGEF7, H4C14, IFNA1, GUCA1A, C1QL3, MBTPS2, RO60, KRTAP16-1, ZBTB38, SLC35B1, ZNF646, PSMC4, CACNA1A, OR51G1, IKZF4, ATP5PB, CFAP126, TNFRSF21, TOR1AIP1, COMMD1, CALM2,
RIC1, NAV1, HSPA14, FHOD1, AKT1S1, ZWILCH, LPCAT1, XBP1, SH3TC2, SURF6, RRP1, SLC8A1, WDR13, MBIP, ACSBG2, VPS28, CRISPLD2, ZFP36L2, GGPS1, GNG5, HIGD1C, PLIN3, SELENOS, SMC2, SNRNP25,
RASSF1, LRRC32, ESR1, VMP1, FAAP20, MLPH, KCTD3, SIN3A, GDI1, ARTN, RALYL, ZNF146, FKBP8, CNGA4, C2, MSGN1, ADPRH, PDK2, ADPRS, BCAR3, PNPO, FGB, LHX6, UVRAG, EPB41L1,
ARL10, NUF2, SLC2A3, PCBP1, HLA-A, ERMAP, CRIPTO, VMAC, CELF4, PCDHB19P, H2BC17, RXRA, NUP54, BPTF, MED21, TMEM107, JAG2, FBXL14, OR2AK2, KRT31, FASTKD4, PRKCH, PCDHB6, STXBP5, TOR1AIP2,
KLK1, SMCR8, PEBP1, DHX37, ARID5B, PNLIP, SSTR1, PAK1IP1, AGTR1, SLC25A45, CCDC13, SRY, GPSM2, IFNA6, IL17RD, MRGPRE, ARPC5, WDR4, ENKUR, VWC2L, CNGA2, ALDH1A2, LRRC2, DDX39B, COL12A1,
MSANTD4, TAF5L, HELLS, SEMA6D, DDX52, DEPDC1, CXCR5, SGK3, FOS, BTK, RBFOX1, SRSF3, SEC13, BRF1, SLC25A3, TRIM5, KRTAP4-9, CD200R1L, BLCAP, IL3RA, ABCA6, CHRNB2, HELB, ISL1, CHCHD5,
PLA2G5, CEP70, DNAJC5, KLHL15, TNFSF15, RNASE1, CDCA8, COL4A6, RTN1, GPR107, C9orf72, TOP3A, TSGA10, ECT2, POU5F1, FAM174A, DUSP23, OR4L1, DPM2, PPP2R2D, EEF2K, TCEAL6, RBM12B, PPP1R3F, LAMTOR2,
RHBDD2, HERC4, TMEM106C, RGS13, KAZALD1, KRT34, EIF3K, MBNL3, OR4M1, OR8G5, THNSL1, RBM38, CCNI, POT1, MAP2K3, TTYH2, RAI1, NEK1, SARDH, MTCH1, POU4F1, RHOF, NEDD9, ATE1, NQO1,
METTL4, MED4, TMIE, SLITRK3, DKC1, FRMD8, PON2, GGNBP2, ECE2, LAMTOR5, MAPDA, SURF2, HS6ST2, SEC23IP, LECT2, TBC1D9B, RBM26, USHBP1, TGM6, SEMA6B, ZDHHC9, POP4, ZNF668, CCDC174, OR5W2,
TMPRSS2, MOB3A, NMNAT3, KIF1B, PITRM1, KLK6, VPS35, RAB18, MLLT3, SHC1, GPD1, TMED2, SPAG9, PCDHGA10, SPATA17, CASQ1, ABHD18, BTF3, CARD9, BUB3, TTC21A, SVBP, SERPINB2, SLAMF6, KLRK1,
SCN2A, SAMD10, BLTP3A, DERL2, POLR3F, FLAD1, RELT, BRD9, PPP1CB, ATPAF2, ABCA7, TPRKB, L3MBTL3, SNAPC3, REEP2, HMOX2, NFKBIZ, OR6K6, TP53RK, AIRIM, RBMY1A1, KRT5, TMC7, ERCC8, ARHGEF16,
DOK1, RNF2, BBLN, EGLN1, UROC1, BCL2, MYO1E, CXCR6, KRT77, NCOA2, S100A13, H2AC25, HSPBP1, H3C6, GSTM1, PCDHA4, EFCAB3, NEDD1, UBE2E3, SPTSSA, IL9R, CHCHD10, C2CD3, ZNF691, RAG1,
ACOT13, PLIN2, YKT6, CARD10, RPL36A, BOD1, TFCP2, PMP22, SRA1, TBC1D9, GATB, CDK13, ACTBL2, SP4, SPAG1, AGGF1, PAPOLG, MOB1A, ID2, MYO5A, VPS13C, GLG1, H1-1, RIC8A, RFNG,
NELFB, TRPM2, PTRH2, OPRD1, NFKB2, ECI1, NRL, RDH14, RBBP7, CASP9, PIK3R6, INTS2, GRIK1, KCNRG, WASHC5, IQGAP3, TXK, ARPC3, DUOX2, NUDCD1, EPC2, CCDC6, CLEC1B, PPP2CA, PPP6R3,
KLHL1, GLRA3, LGMN, CLDN10, CLDN12, CCNT1, TRIM59, ERGIC2, RWDD2A, ZNF652, H1-5, KDM6A, S100A1, SAMD4A, CYP4F22, CNTNAP1, MED18, NECTIN3, ZNRF4, GPX7, OXTR, AGER, DNALI1, DCK, ULK1,
FBXO4, RHBDD1, OAS1, OCM, PIGO, LRG1, TUBB4B, BRSK1, PRPF6, PCDHGA6, ACIN1, UTF1, TAS2R7, PYHIN1, MME, PLRG1, TMEM67, TRIP13, MRM1, PCDHB14, NEIL3, TM2D2, UTS2B, F2, ADGRB2,
HLCS, SLC15A1, EME1, MCM5, TMEM260, ELMOD3, SLC6A17, MAP4K1, RCN1, HYAL6P, EFNB2, PUS10, BUD13, SPMIP9, TM7SF3, MTCP1, PAFAH2, HNRNPLL, RPL37, MFHAS1, ACCS, PTPRQ, NOL4L, FHIP1B, KLHL7,
CD163L1, NOP56, POLR2K, CRTC2, C5orf46, GFAP, RPL36AL, C16orf95, CRIP1, ARAP3, SDK2, ANKRA2, APLP2, PCDHGB7, MLXIP, PIGG, FAM234A, RNASE11, DNAJC6, CD82, MCF2L, TASOR, MRPS30, LRP12, IRF9,
GNG2, KHSRP, PSME2, KHDRBS3, ALDH1L2, CCDC93, TACC2, ITCH, USP2, HRH3, GOLM2, NRP2, HSF1, MORF4L2, ST6GALNAC5, B3GALT2, PSENEN, ARHGAP24, STARD8, MMP15, DNMT3A, MCRS1, P4HB, UGT2B7, TRAF6,
ZNF22, MFF, AFAP1L2, DDX3Y, TENT2, MRPS2, MTCH2, GALE, RTL8B, MFSD12, CDNF, CEACAM1, CIAO3, UACA, VAMP4, KIF7, BAHCC1, PCNX1, DUOXA2, CD80, NGB, AMT, TASP1, AGXT, FAT2,
HDAC8, DNAJC16, ADAM18, CARD19, KLF4, MCMBP, FNBP1, MMS22L, SETD2, TDP2, SLC9A9, PNPLA7, TIMM50, GPS1, GZMM, RSBN1, RPL11, SYNJ2, NR4A2, KIRREL2, ZNF653, DIS3L, NPHS1, PHACTR4, PLA2G15,
MAGEE2, SFXN1, NXPH1, OR8K3, BCL10, KLK3, SASH1, GSAP, ARMCX6, NELFCD, SLC5A6, IL22RA1, MUC5AC, RPL10A, SSPN, BRCC3, TFF1, POU1F1, CMC2, ASPA, MANEAL, CENPN, TRAPPC2, AGMAT, PLIN5,
ZNF280B, AP1G1, SCFD1, H2BC4, ARRDC4, OIP5, DDX49, GTPBP6, LOXL3, PLG, DNAAF4, SLC22A8, A4GALT, GHR, HOXA13, H4C4, MTMR9, MGP, KPNA7, MED22, TRIM28, RAB40B, SGTA, TMEM167B
